Gene list: cell differentiation variant
Species: Caenorhabditis elegans
Database: WormEnrichr library Phenotype AutoRIF
Set type: genes linked to the term through PubMed papers that mention both

Genes (13):
- cdc-25.1 (M-phase inducer phosphatase cdc-25.1)
- ceh-22 (Homeobox domain-containing protein;Homeobox protein ceh-22)
- gld-1 (Female germline-specific tumor suppressor gld-1)
- his-71 (Histone H3.3 type 1)
- his-72 (Histone H3.3 type 2)
- hpl-1 (Chromobox protein homolog hpl-1)
- hpl-2 (Chromobox protein homolog hpl-2)
- htz-1 (Histone H2A.V)
- mys-1 (Histone acetyltransferase Tip60 homolog)
- mys-2 (Histone acetyltransferase)
- set-1 (Histone-lysine N-methyltransferase set-1;SET domain-containing protein)
- sfa-1 (Branchpoint-bridging protein)
- utx-1 (JmjC domain-containing protein)
